Cell type: Dendritic cells, Vaginal
Species: Macaca mulatta
Database: singleCellBase
Papers: T_ell-inducing vaccine durably prevents mucosal SHIV infection even with lower neutralizing antibody titers
Tissue: Vaginal

Markers, PMID 32393800 (4):
- FLT3 (fms related receptor tyrosine kinase 3)
- CD40 (CD40 molecule)
- CCR7 (C-C motif chemokine receptor 7)
- CCL22 (C-C motif chemokine ligand 22)
